cellular response to epinephrine stimulus
Homo sapiens, miEAA, miRPathDB GO Biological process mature

microRNAs (1):
hsa-miR-153-3p
